Set: VISCUS (part 2 of 3)
Species: Homo sapiens
Database: Enrichr library TISSUES Curated 2025
Set type: genes or proteins expressed in a tissue or cell type
Resource: https://tissues.jensenlab.org/Search

Genes, continued:
TMEM115, DDTL, CLEC4G, YRDC, GIN1, ANXA13, SMARCC2, PARP11, COX6A1, RECQL, CAMK2G, MEF2A, TPX2, ASCC3, CHPF, TFE3, TNFSF13B, BCHE, ELANE, TMEM175, SHROOM1, SLCO1B1, LGALS9C, RBM17, SPTBN1,
SLC37A2, TEX2, CPT1A, EXOC3, SMAD4, ZCCHC17, DBNL, MCOLN1, KCNJ11, VPS52, CCDC97, GPR39, MRAS, PMPCA, GTF2H2C, FAM120A, PFKFB1, ABCA9, RABEP1, USP21, PNPLA6, KRT8, EEF1D, ZNF586, PPP1R37,
GTF2F1, KMT2E, ATP11C, PHACTR3, PSEN2, RPP30, PPP1CA, HSP90AA1, STRIP1, PTCD3, CRB3, UQCRC1, ZNF362, JCAD, UBD, FHIT, HFE, IFI27L1, TMPRSS11B, KCNV1, ASB15, KCNK17, PRKCA, PRAP1, UGT2B4,
INSR, KRT20, QPCTL, SKP1, GTF2F2, TMEM61, TNFRSF10C, PPIL3, GATAD2A, SEPTIN10, FBP1, MICALL2, G6PC2, CSMD3, LYPLAL1, RPLP2, RAB5IF, CIAO2B, COQ5, CTRL, STEAP3, ANP32B, SRSF9, ICMT, MAN1A1,
ZC3HAV1, CRISP3, TNKS2, SNX1, CCSAP, SLC25A17, VBP1, TADA3, SNAPC1, OSBP, ZNF687, TCF7L2, TXNDC5, NDUFS6, PHKA2, SDHD, PIK3C2G, ZMYM3, GLCCI1, LRCH4, HYI, NTRK1, FOXJ2, SYNGR2, BLTP2,
FAM76A, ISCA2, CNOT3, CMTM4, ARHGEF2, OLA1, CYP2E1, SERPINA6, PDHA1, FAXC, PRMT6, CCDC134, SNTN, KDELR2, MTIF3, HDAC7, TUBA1C, ASS1, RPL36AL, UNC13D, TUBA1A, TMX2, ADSS1, MIMS2, AURKB,
PHF10, ERRFI1, TMEM139, SLC23A3, SLC35D2, CNPPD1, AGK, NUP62, HAUS6, NUP50, FTL, NMT2, PRPF4, COG4, YWHAG, ZNF787, CD2AP, SNX11, REEP5, AKAP1, BLTP1, REG3A, APTX, SEC23IP, TPMT,
SGCE, MEGF6, SUB1, DAO, EFCAB7, BMERB1, NAXD, SALL1, NFRKB, SLC30A8, DDX47, APAF1, ZNF669, DARS1, CALB1, RXYLT1, NKRF, ASB2, SEC14L4, GAD2, CRYZ, CS, NAV1, HSD17B11, SYAP1,
MYOM3, URI1, PPARA, RPS28, FAM13A, GLYATL1, NAA60, RXRA, CSNK1D, CRLF2, CDC23, EMSY, PLEKHF2, PAOX, FGD2, UBA5, CCDC80, NPY, MRAP2, TDP2, PEBP1, GALNT12, ZBED1, FOXA3, KCNMB1,
DMBT1, TTF2, KLRC2, ABCB6, EEF2K, ADSL, ADD2, TMEM207, NFYB, NNMT, SEPHS2, TATDN1, ZNF417, RASSF4, MAOB, EPCAM, BCL7C, SLC10A7, SERPINA3, SLC22A1, CLDN7, BMP5, CLEC7A, ST6GAL1, WDHD1,
ZFP64, SLC12A7, HBP1, DENND2A, RPAP3, KHDRBS1, NEURL1B, KBTBD2, TUBB2B, THOC7, UBE2J1, PSG3, PCID2, LSM8, NR1H4, EML1, ZFYVE16, ACSS3, TNS1, ATP1B2, MDM4, NSUN4, VAPB, SLC22A15, PTGES3,
RFX1, CSNK1E, DCAF1, ITGA2B, IKBKB, TMEM87B, CORO1C, CCL11, EHD1, HMGB2, CA7, RNPC3, LRRFIP1, SIDT1, FBXO22, CADM1, ZNF830, UBR1, PPFIBP1, PYGL, SCG5, SPCS3, RIN3, B3GNT6, MPHOSPH8,
SLC25A46, CYP4F12, PEDS1, IRF2BPL, BAZ2A, ZCCHC4, SLC51A, PPP1R12C, CALR3, SDR9C7, L1CAM, CYP2C19, LRBA, BAHCC1, NUP62CL, AMFR, NUDT21, PHF5A, UQCR10, TLE2, TFB2M, RYR1, HBB, HOXA9, FGL1,
AKR1D1, LAMA5, ARL4A, ENTPD3, UGT2B10, KCMF1, TOR4A, WNT11, STOM, ANGPT2, ATF6, ATP2C2, PDS5A, SCO1, AP1G1, SDHAF3, ITGA5, OSR2, SLC7A10, KIF1C, HPN, COPZ1, PRPS1L1, TAB2, OPCML,
PAFAH1B1, RMDN2, TUBB3, ANGPTL6, TGFBR2, GBGT1, CCDC88A, SLC19A3, DNTTIP1, SLC71A1, RPRD1A, TENT5A, CACNA1C, MAPK14, COPS8, MAP4K5, TMCO4, RPS6KA4, HIBADH, NLGN1, PPBP, EPB41L3, LILRB5, SAAL1, CLTC,
C2CD5, GATD3, RPRD1B, CCNQ, SCYL3, NNT, TSEN15, DUSP3, SNX30, FCHSD2, SFRP5, ARPC1A, PPP1R7, NEMP1, ASIC5, ZNF180, PRSS36, ZNF639, ABCC3, AJUBA, HRH2, MAP1B, UBA2, GSK3A, CD180,
ALAD, CPSF6, TATDN3, BRD2, CARMIL3, ACTR1A, AMY2B, RHNO1, CXCL11, EML3, ABCA7, NHP2, GEMIN2, HACD2, EPB41L5, SEC63, VEPH1, TM4SF20, PRRC2C, TDG, SQSTM1, TMEM223, KIF5B, SYNPO, ARFGAP3,
IGSF1, CAPZA2, PLAAT3, UPK1B, ZNF644, AGFG1, WDR13, BAG6, S100A5, AGMAT, L3MBTL2, GOT2, ARHGEF38, PSMD9, PUM1, SLC25A13, TAB3, TBC1D10A, NOX4, RBM4, ZNF581, MTAP, ACTN4, TMBIM4, CSTB,
DNPH1, EHMT1, PRKACB, ARFIP1, GALR1, NAAA, SLC9A9, OSMR, LMF1, COX5B, ACSL4, PLOD2, ZBTB7A, TUT7, TOMM7, ZFHX4, SLC13A1, MVB12A, ZNF358, SRPRB, VKORC1L1, NUCKS1, DSTYK, UVSSA, TKT,
ABCF2, PIK3C2A, NSFL1C, TNIK, APOBEC2, ATP6AP1, SSPN, VAV2, RNPEPL1, ZNF710, GTPBP1, ABT1, NECTIN4, CTSL, POU2AF1, ANAPC5, LPGAT1, CAMKK2, HSPA1B, KRT19, SH3YL1, FNTA, PRRC1, TMCO6, DLAT,
SEPTIN6, TMCC1, IRF2BP2, ABI3, PCDHB11, CDK14, TMEM14B, CCL7, FABP3, CDNF, FBXL19, MAPK1, ASB11, F2RL1, CYP2R1, GP2, ATP6V1A, MAZ, SAFB, RPS16, RAI1, NAA30, FMO5, CCNYL1, DHRS1,
GRB2, NVL, SLC14A1, ANAPC13, YARS1, LIMD1, TREH, SSBP1, CRYBG1, FBXL12, CASP7, TUFT1, TPM4, H2AC4, TERF1, PRDM2, BZW2, FKBP8, SAMD9, ZFPM1, PRRG4, COX8A, MYD88, EIF4E2, IFNA5,
SHMT1, SGCD, PSMD14, TAOK3, PELO, P4HTM, SPTB, GATD1, SH3BP5L, EBNA1BP2, CHMP5, EEF1G, ZNF496, SMAGP, GNA15, TSPAN17, TBK1, ZNF724, MDK, GZMH, TAF10, THEM6, TAF1B, NDUFC2, ATP2B4,
U2AF1, HAVCR2, FBXO28, GYS2, PHOSPHO1, CHIT1, BCAP29, ATP8B1, CCDC90B, SOX13, ITGA4, LAPTM5, BIVM, NUPR1, EIF3E, KRTAP13-3, DAPK3, ARSL, PPHLN1, EXOC1, ENPP1, LPAR1, CCR6, HAUS4, NPRL2,
SKIL, CYP3A43, MTFR1L, EVA1B, GOLM2, CRTC1, ARSA, BACE2, UBE4B, ZNF354C, RBM10, ATMIN, SULT1E1, LAMA4, ETFDH, ZSWIM8, SSR2, SPTLC1, SETD5, ATP5MG, CNNM2, GIGYF1, RIPK1, ADGRE5, BARX2,
SLCO1C1, GNA11, CLPX, CIMAP1D, PDLIM1, FGFBP2, SERINC3, ASPSCR1, SLC5A10, CERS6, PNPLA2, TOPORS, ASPG, ESRP1, APOC2, KCNH8, ARPC5, ARMC7, CA13, SLC43A2, GRB14, NCK1, PRMT9, TRIP12, ELMOD1,
GCH1, MARCKSL1, PRKCSH, GPN1, PHF23, UGT2B15, SERPINB3, BORA, GZMB, YLPM1, BOP1, TMEM182, PFKFB2, MT1G, CCDC112, KRT222, PAG1, DEPDC5, OSBPL6, ZNF821, ZFYVE26, ZNF483, CHCHD2, CNST, LRPPRC,
GGH, LANCL2, CFHR3, FKBP5, LIN7B, MYRIP, TMEM205, KCNN4, CUL4A, PGGHG, ACER3, PLEKHG2, TRIM56, LIMS4, ATAD3C, PLN, UBE2E2, LONP1, CFHR4, GIPC2, PLEKHB1, HMGXB4, SMARCA1, ELP6, METTL3,
AP4E1, GC, PMM1, CLPB, P4HA1, ADIPOR2, KLRC1, NGEF, CDADC1, CADPS, TYR, MOB4, CTNNA3, MPZ, GTF2IRD1, GARIN5A, EIF4A3, YIF1B, TMEM176B, SOS1, FBXO7, SLC4A1AP, HACD4, PTPN13, FBN1,
IYD, PMF1-BGLAP, TMEM255B, PTPRC, MFSD1, RPL4, CHSY3, SLC16A12, G3BP2, ACAD10, ANKRD54, CERS2, NGRN, PHF12, ELMO3, SLC35H1, AIMP2, CAPN1, NDE1, MCCC1, CD48, PRODH, GLG1, DNAJC8, NBEAL2,
MYNN, NOL7, STEAP4, MYO18A, GHRL, ZNF652, TBX2, C1QTNF1, CDC5L, HSD11B1, TNPO3, MICU1, EIF3A, PACSIN3, CDC42BPB, GMPPA, PIGR, SCNN1B, JMJD1C, NFKBIA, GABARAPL1, BCL2L11, MEF2D, ENO2, MNAT1,
GUSB, GLB1, CES1, KDM2B, PUS3, SLC12A8, TCF12, BSG, MRM1, CTRB1, SHQ1, LEFTY1, CA9, TNRC6A, ATP6V0A4, MAT2A, MUC20, CFB, PPP6C, ZFP36, GSTM2, CFL2, SELENOF, CHORDC1, SMIM22,
NDUFS3, ARAP1, SYDE1, ETNPPL, KYAT1, SLC39A11, BIRC7, FKBPL, HABP2, RFC5, CCL21, DENND1C, S100A6, PPIB, ZNF616, COLGALT2, TMEM50A, CREB3L3, NOL3, BCL2L14, SIRT5, PTGFR, ANKFY1, DNAJC19, CCL14,
MED21, ASAH1, CUL4B, SNRNP70, ALDH3A2, AP2S1, DNM1L, NUDT16, RCN1, HINT2, PPP1R3E, CHP2, DHX9, TBC1D23, LAMP2, GAL3ST3, LGALS12, NMT1, PHKG1, SYNE1, SLITRK6, PARVG, DHX37, PLEKHG4, SLC46A1,
CCL18, CRCP, CNTRL, EIF5B, RPL10A, MTMR14, CAMKMT, MYEF2, ASCC2, NPLOC4, HACD3, CD82, RPL30, SLC38A12, KMT2A, GZMM, C1QA, CEP120, REXO2, GRK4, DICER1, ABCG5, DHX38, MPZL2, GIMAP6,
PCDHGC3, RPL21, SLC7A5, VWF, CYB5D2, KRT1, DEPDC7, PUF60, HAX1, FRMD1, PALLD, PCTP, FRZB, COL4A3, CYGB, LIPH, PAF1, HERC1, LNX1, CPLX3, TMEM184B, KRT7, DNLZ, BYSL, RELCH,
CDKN1B, CENPU, MDP1, MTSS2, PIP5K1B, ARHGEF5, FAM151A, PDLIM3, SYMPK, SSH1, PPP1R16A, UBE2N, PLCB2, PROM2, NPM1, SLC9A2, ATP6V0D2, RTL4, UROS, MUC2, AZGP1, TAF1C, ACSL3, TAF15, F8A1,
ALG13, TMEM245, MCM7, CLDN14, ORAI1, ZNF713, CD302, ZNF774, MBD4, ARMCX3, CBX1, MAPK13, ARHGAP5, THAP10, NECTIN3, BOLA2B, OCEL1, TBC1D4, EMC3, AKAP7, IRAK4, PLEC, KRT6A, NUCB1, CD5,
SFSWAP, TRPV5, ANKS3, GPHN, TMEM39A, TMEM230, DOCK2, FLAD1, GSTA4, ABL2, KCNK16, SLC30A4, ALDH3A1, ANO1, GANC, TMEM45B, ARHGEF10L, KBTBD3, CYP20A1, DPP7, TMEM134, EIF3D, BEX2, COMT, PRICKLE4,
NR2F6, TIMM13, TRAPPC5, UGT1A6, SHTN1, NFAM1, AKR1C4, ATF7IP2, IGFLR1, INS, LRIF1, MSR1, ZNF302, RUNX1, NFIL3, APOM, STK10, PCNX1, RRP1B, CD109, TFPI, HPDL, NDUFAB1, CDK7, ZDHHC1,
MTA1, TARDBP, CD36, NDUFA7, PHB1, LARGE2, DUOX2, GSK3B, TAF2, SHPK, TCTN1, MRPL34, LITAF, GOLGA3, CUL2, CDK13, SUN2, AQP3, DYNC1H1, ERMP1, DNAJC10, SULF2, CTSK, AFF3, TMEFF2,
SEPHS1, SNX18, VPS13C, JDP2, CIAO3, DDX46, ANAPC15, SENP8, GPAT3, WWC1, SLC12A2, GTF3C6, STAT3, KRT10, CLEC4E, ZNF185, NDRG3, MCFD2, TMEM248, TGM2, FKBP15, CD247, CCL26, KAZALD1, PIGT,
DCUN1D2, DUSP6, RPL29, YJU2, APOBEC3G, CC2D1B, GOLGB1, DYNLL2, PRKAB2, ATP5PO, ZMYND8, ENOSF1, G3BP1, CIRBP, HAPLN3, ERC1, NDUFS2, NR1H3, BOD1L1, KHDC4, HSD17B7, RB1, KCNJ13, PDLIM2, GMPPB,
CEP57, LYST, STRN3, LARP7, XPO7, TMTC3, CCDC12, STX8, PCP4, GPRIN2, BIRC2, ZFP41, CCT8, SMN2, PLAU, TTC19, CCHCR1, SLFN11, GAD1, TGFB1I1, SETDB1, METTL25, DDX51, FOLR2, RPIA,
PSME2, MCM3, PKM, GPBAR1, FUOM, EIF5, FETUB, ST7L, ENDOV, DARS2, SIRT2, AMT, SLC30A5, PPIG, OGN, TUT1, DHX15, CLPP, GORASP1, ENY2, USP9X, FXYD4, ACOX2, RABIF, SERP1,
EBAG9, CLCN7, MAP2K6, USP34, AGXT2, AHSG, CTDSPL2, WASHC3, TINAGL1, ZNG1A, EEF1E1, ZNF3, SC5D, KPNA6, UBB, TP53I11, FOXL2, PDGFRL, ERP29, CLIC3, HBA1, NOXA1, MARS2, ABLIM3, CTDSPL,
RANBP1, SNRPG, USP15, PPP1R26, CWH43, ERFE, SMCO4, THPO, UGT1A10, SDSL, HIKESHI, ATP2A2, COX5A, DENR, USP33, COL18A1, KIF1B, APEH, SLC15A3, RFC2, RNPEP, STIM1, HSD17B13, MC2R, RPL7,
HSPD1, AHCY, ZZZ3, DMGDH, P2RY13, ATIC, BHMT2, DRAM1, BICDL1, PTPRR, PFDN6, TAPT1, ANKRD44, EPS8, UPP1, RELN, HDAC3, CCDC9B, SRGAP2, TOMM34, RHOF, ALPG, TCF21, CDC20, NPHS2,
ZDHHC7, PA2G4, SERPINC1, CYFIP1, COL1A1, IRAG1, BIRC3, IL13RA1, TAB1, ZFY, EZH1, AKR7A2, DOK5, COL4A2, SLC71A2, NPHP4, PTOV1, CRYL1, GRHL3, CTNNBL1, MSMO1, BCO2, S1PR4, MPZL3, ACADM,
UGP2, ITIH1, ZNF219, ZPBP, E2F4, CYP2C18, MCAT, ATG16L1, UGDH, ILF2, STAP2, TRIB1, TACR2, KLHL15, FUNDC2, GGNBP2, PUS1, ZBTB2, SOD3, CTSH, MLC1, PRDX1, HMCES, NELL2, ADGRL4,
NFU1, SDR42E1, IFT88, SLC26A3, FRY, RIMKLA, CLIC1, MEN1, SLC49A3, TOMM20, PAIP1, CCDC69, SMARCA4, ATG16L2, WWTR1, PCSK5, RBM39, MYO5B, SLC25A34, ELOF1, RPL35A, RPS15, PPP1R9A, PPP3CA, NEK6,
ETF1, CDK5RAP1, TUBGCP2, CPNE2, HNRNPH1, ATP5PF, BLVRB, CCM2L, ZYX, TRIM8, SCN7A, SNX9, RPS27L, GET3, BTBD2, MTCH1, RNASE7, TCEA3, MMP7, HSPA12B, RPS25, CNKSR3, MT1X, IKBKG, DOCK4,
GBE1, GNAQ, CTSB, HHLA2, PRKD2, FGG, CARD16, HSPG2, ADAM19, TMEM9, PPP6R3, TRPV6, SLC52A3, GCLC, MRPL10, FBXO6, PLSCR1, PLA2G15, CD58, PAX4, PHYHIPL, NAA10, GOPC, MON1A, MOV10,
ARHGEF19, CPB2, ABCC5, EEA1, WNT5A, CLIP2, ZC3H7A, COX6B1, SLC28A3, UPK1A, TXNDC15, BICDL2, TRIM11, SLC10A1, ZNF280D, MYO3B, MTO1, SHC1, MSN, MRPS11, QTMAN, MRPL17, IAPP, RAB42, TOM1L2,
ACE2, TESK2, JUP, ZG16, PROS1, HIF1A, ITPR1, ARHGAP33, LRRFIP2, GNB1, PRKAG2, SLC41A3, SLC38A4, ADAM15, MAN1B1, ZNF641, UFM1, MPST, OSBPL2, RAB3GAP2, PTGDR, CHCHD1, HOXD4, ERGIC3, HYPK,
AMBP, FCRL4, ZNF800, ZBTB5, PTK6, DDRGK1, MELK, ARFGEF2, TTC7A, MCRIP1, CHGA, NANOS2, GALNT2, HCLS1, MAT2B, TTC36, CARD10, ATP6V1H, NCOA6, PID1, AUNIP, ADD3, NR1I2, DNAAF2, CREB1,
GTF2A1, MDM2, WDR77, SRPK1, RPS18, CASR, PRKAA1, DIABLO, GPR137B, SEC22B, PRKCG, RANBP2, SLC25A16, YWHAB, SMIM8, CDO1, GTF2I, ACOX3, ZNF385D, CENPB, DENND6A, OGDHL, CA1, NUFIP2, RNF31,
SLC22A11, IRF1, HNRNPDL, MYOT, KCNJ5, EFEMP2, FUBP3, SPG21, RAMP2, HNRNPA1, SHROOM2, BRAT1, ARL4C, MCM8, CDHR2, KCNMB3, CAAP1, PALMD, SLK, JPH2, VPS33A, CDAN1, ANKRD9, NOP14, DIAPH1,
SEC16B, TSNARE1, NF1, ZFP37, TNFAIP8, ZNF563, HHIPL2, POPDC2, WAC, SERHL2, PARVA, PCDHA6, SLC20A1, SDR39U1, TFF1, HOXB5, PTPRU, GORASP2, AP1G2, SEC24A, CTDP1, RNF186, NHSL3, RBKS, CHTOP,
ZNF462, HDGFL2, NDFIP1, LRRC37B, SFTA2, GOLGA4, TSTD1, FLG2, CD2, MYO1F, GUCA2A, DCAF11, STBD1, GOSR2, RSL24D1, RHPN2, KDM4B, SEMA4C, RPS6KC1, NDUFAF3, OSBPL9, ZNF236, DDX52, DNM3, ITPA,
MTG1, CHCHD5, ALDH8A1, ZNF501, CISD1, CEP350, RRP36, GGA3, UROC1, SLC34A2, SSR4, PPP1R18, BLTP3A, SLC14A2, CPNE1, SCN3A, U2AF2, CCNI, VAT1, SIGMAR1, SNX2, MMP12, NOP10, CLEC3B, PDIA5,
GLB1L2, GALK1, ERLEC1, ZDHHC20, VAMP4, RING1, HOXD10, IL33, ZBTB21, DSG2, UBR5, SLC38A7, SNED1, KTN1, PPP6R1, TM4SF4, HAMP, SKIC2, PEX6, GRB10, EVL, KCNS3, THRB, DNAAF5, EWSR1,
CMPK1, PLEKHA1, NCBP3, POLDIP2, BRF1, ZNF609, MCCC2, CA12, RAB14, SYNJ1, NFIX, OSBPL7, APOBEC1, DMRT2, NFS1, G6PC1, COMMD2, TARS2, SPSB2, IL23A, TRIM21, HDAC5, MCRIP2, ARHGEF40, TRAPPC10,
GLS2, ACVR2A, PIDD1, COPB1, IRF7, DOCK10, IL15, SLC66A3, RPS4X, APOA4, NFIA, MPO, NELFA, APP, NAGLU, LIF, PEX11B, DMRTC1B, CGN, CRIPTO, TFB1M, PHLDB1, SLC11A1, COMP, NFATC2IP,
GTF2H5, RPSA, CSF1R, PPP2R5D, CDCA8, BCAR3, TGFA, HNRNPL, NSMCE1, PPM1A, EIF2B4, HERPUD2, NMD3, VASP, WWC2, TMEM14A, CAPZB, CEP192, RELT, MTMR9, LYPD3, SND1, ATF7IP, PYURF, COLGALT1,
UCHL3, MT1A, SERPINI2, UNC93A, SEPTIN2, ZNF628, PUS7, PTPRZ1, UBN2, SEC24B, EEF1A2, APCS, UQCRB, MAGEF1, C2CD2, PGLYRP4, ACVR1B, MSANTD4, FBLN2, NHLRC1, KIDINS220, EIF4ENIF1, RNF121, ERCC6L, SLC38A1,
ADAR, GOLIM4, OSGIN1, CHN1, APOC3, PTPRF, ITGA9, GPX3, COL1A2, HBG2, VILL, HEBP1, AP2A2, NIT2, XDH, ACE, NPRL3, COCH, AGPAT4, NOL8, ANGPTL4, SERPINF2, P4HA3, FRYL, ARMC1,
SPON2, CYP2J2, PSMC2, SEPTIN7, GRPEL2, BRINP1, RAB1B, ANKRD36C, COQ2, SEC23A, STT3B, CHD1, ARHGAP32, RAPH1, LY86, XRCC6, SLC44A1, AS3MT, DCN, TMEM252, DDX3X, TMEM94, HDAC6, L2HGDH, TOR1B,
CHMP2B, BLOC1S6, SGK3, BRMS1L, IL6R, RRBP1, CYCS, PYCR3, HSD3B2, ACBD5, ANK2, MPP3, LRAT, TMC6, KDF1, ZWINT, ADAT2, PPFIBP2, SLC4A10, CCDC25, NUP214, USP25, BABAM1, LMCD1, STAU1,
XRCC5, CTSZ, CP, CRABP2, DUSP21, PEX26, UBL7, CPSF3, GFUS, RUBCNL, ITGAV, NES, ZBED8L, LRP6, HOGA1, GIGYF2, LOC102724023, CKAP4, RWDD3, PVRIG, MRPL30, TBC1D16, STX10, WDR46, MBD5,
CPA4, SLC25A3, SRSF2, CCDC8, SLC47A1, LPCAT4, RPL11, PNPT1, VNN1, ECH1, NXPE2, WNK3, NARS2, HPRT1, BLZF1, SLC25A39, LTBR, RCN3, GSKIP, ARHGAP17, ALAS1, CCPG1, RNASET2, SCD, SETD1A,
SLC25A4, NUDCD3, SLC29A4, AMOTL1, ALDH1B1, HLCS, ILDR1, ZNF567, EIF3I, NMUR2, GSTA2, ZNF280C, ZNF569, ENO3, BRD7, MIF4GD, ALDH9A1, KRT15, ELMOD3, DHRS3, IFNAR1, TPCN1, CAVIN2, KDELR3, CHMP6,
MRC1, B3GAT3, AFDN, PBRM1, MOCOS, ARF1, SLC22A2, CPOX, FEZ2, SLC35B3, AXIN1, IGFBP4, UBE2L3, DCXR, APOBR, ZNF552, SPAG1, DPM2, C4B, PKHD1, NSUN3, SLC36A2, RAB3IL1, PTBP1, GAST,
KLF15, ACAA2, ACTR8, SPRTN, FCGR1A, DENND5B, MTCH2, GNPTAB, ZSCAN25, TRIM46, MIB2, AZIN1, CASP5, ESD, PSKH1, ADH5, SNRPF, MYO7B, LPA, CTBS, PHETA2, PLCL2, AMY2A, TMT1B, TXNDC12,
CXCL8, ZNF444, ITM2B, LPXN, CHTF18, PCNP, DCP2, CCL24, SERINC1, CTSO, ZNF235, MYCT1, ATXN7, FN3K, ACSM2A, EGFLAM, TNFAIP8L2-SCNM1, BMP3, ZIC1, CRMP1, LUZP1, PHYHD1, SMIM3, ZDHHC5, IL1RN,
ATP1B1, TNFRSF21, ITPR2, SRP14, SETX, TMEM63B, SPNS1, AP3D1, HCAR3, LYRM2, FOLR3, SPATA20, HSPA8, SLC39A5, CCS, FDXR, DPY30, CHGB, MAP2K2, AREG, H3C7, APBA3, ERMAP, MGST3, TRPM6,
SF1, CPEB3, GFM2, ABCC4, PTH1R, ITPKB, AFF4, ELOB, KANSL2, TOMM40, SGPP2, SLC22A12, TENT5C, SAMD9L, CDK12, PDCL3, NT5E, PARP14, ZNF470, UBXN11, STMN2, FAM168A, BCL2A1, VOPP1, LAMA1,
SPATA13, SLC16A10, UCHL1, SRSF6, MYO7A, UTP6, USF2, LRP12, STAT2, PLAGL1, HOOK3, ST3GAL2, SSR1, GSTT2B, EIF3F, NCOR2, SAT2, KRT24, VAMP7, EPS15L1, TASOR, COBLL1, AKAP17A, RASAL3, FGF13,
SPIB, AAAS, POLN, HNMT, EPN1, EXOSC2, METRN, PITPNM2, PROC, FGD4, EIF4H, TMEM125, ZBP1, TMT1A, POLE4, PAK4, PGRMC1, ITIH2, SRPK2, EEPD1, SLC16A1, DCD, CBX5, DCTD, TUBA1B,
MECR, SPTLC2, LILRA4, NCAPH, BCL2L2-PABPN1, ADCY6, C1QBP, CD44, ADGRA2, DDB1, P2RX1, REPS2, SH3RF2, BTBD10, XRCC1, FAM222B, LRWD1, TMUB1, SLC27A6, SLPI, SLC5A4, CSRNP1, GOLT1B, TK2, RREB1,
SLC27A3, TSPAN8, KMT2C, MTRES1, AK6, IFIH1, PLA2G7, GPT, UCP2, CHMP1A, RNASEH1, GNL3, PRKCD, BAG2, MED12, FDPS, CDHR5, ZMIZ2, XIRP1, PODNL1, TAF1, ST13, URM1, TBL2, NEDD4L,
CLDN3, ZEB2, RPL19, MTMR3, AFAP1L1, SERPINB4, TP53I3, NDUFS4, KRT23, IGF2BP2, AFAP1L2, SARDH, HAO2, DCTN1, CAV2, DRC8, WDR1, LIMS3, POLR2F, RBP5, MISP, CLEC4M, SERPINB1, ADTRP, ZNF112,
DYNLRB1, GYPE, MINDY1, PTPMT1, ZNF281, MTERF1, KCNIP2, MYH14, HDX, MRPL13, NELFE, GHITM, ARL14, CYP39A1, HTATIP2, CTNNAL1, DLGAP3, NTN1, AGR2, RERE, TEK, RILPL1, ARPC3, THUMPD1, LRCH3,
PTP4A1, CD47, GLMP, CYP21A2, CFHR2, CHIA, AVPR2, EPS8L3, GPHRA, SORL1, HOOK2, DDX54, SMPD3, ST20-MTHFS, CDC37, TMEM259, CFHR1, TBC1D10C, METTL5, CRKL, EIF2AK2, STK33, RCC1, NEIL2, DSN1,
MMUT, EFNA1, OSBPL11, NPC2, FYTTD1, GGT5, STC1, CD40, AIF1L, RPL27A, AK4, VRK2, TMEM9B, ZNF7, TTR, CELA3A, TMEM39B, MAF1, AP3B1, CLDN2, PRPSAP2, URGCP, TUSC2, SNX14, COQ10A,
METRNL, TRMT2A, TP73, DCT, CUZD1, CLEC6A, NEMF, DNAJB1, ITGB5, TAGLN, HSD3B7, TRIM31, CNIH1, CNTD1, ELF3, DNAJC3, CYP4A11, PECR, LAMB1, FAAP100, NDUFA5, SLC38A6, SYNM, SLC7A7, DEAF1,
CARNS1, COMMD8, TSC1, SNF8, ADSS2, CHID1, ABHD16A, CLIC5, CASC3, ATG7, PDCD6IP, TMEM106B, TRNAU1AP, MRPL44, ITGAM, AEN, OAS2, GNAS, TOX4, SLC25A11, NAPG, DDX39B, ITGB4, GYG2, SAP130,
ST8SIA1, LOC102724428, LLGL2, CEP89, NOMO1, MIER1, THY1, PMVK, TFF2, GRHPR, FBLN5, AKAP13, FAM91A1, PSMB5, SLC35B4, QARS1, SLC66A2, KNSTRN, PLGRKT, APH1A, AP2B1, CTSD, SLC22A8, LRRC49, IAH1,
OCIAD2, RALGPS2, ACIN1, PDE7A, RAD17, SPI1, DHX35, GIT1, SLC16A7, REG1A, SLC35D4, PRSS58, DECR1, PAX2, TTC23, SSB, BORCS7, MGAT4A, CADPS2, MYB, LY9, TLR10, CLN6, H2BC21, AHNAK2,
EMILIN1, CTC1, BAG4, PLGLB1, CRYBG3, STIP1, KLHL28, DHODH, ACSM3, BAIAP2L1, SLAMF6, IGFBP3, TTC21B, NDUFA10, GLRX3, ITGAX, COQ9, DOK3, TYW1, TMPRSS15, LIPC, CFHR5, TMED3, NDUFV1, DYNC1I2,
SLC19A2, DCAF6, SH2D4B, PDPK1, SIPA1L2, PATL1, LSG1, COL12A1, PDCD7, RDH11, TSPAN1, BSND, COPB2, CREBZF, GCHFR, KLRG1, MSL1, TMC4, KLF6, FERMT2, TTPA, CA5A, PPT1, ZBTB20, HM13,
ABCA8, CIDEC, ZNF394, PERP, ZNF816, RBM8A, GPR160, HEPACAM2, CNTLN, PAPSS2, PRKAR2A, HNRNPD, ABHD14B, OSTC, BCAS3, SZT2, RNF7, SETD7, CLDND1, SLC25A6, NSA2, LOC107987479, ZNF561, PRSS3, TRIO,
RRN3, CES2, HPX, TIGD5, GPX2, POU3F2, CALB2, TNFRSF9, PLA2R1, MRC2, REEP6, RUFY1, ACSL5, EVI5L, INTS1, LTBP3, PKP4, GALNT11, UGT1A8, CPM, DDX18, FBXO2, CLDN10, MMP10, DIS3L2,
PICK1, OSTF1, KIAA0319L, PTPRN2, HADH, LRRC75A, RNF122, SMARCAD1, PSMB4, SKIC3, JAML, RASA3, N4BP1, PNN, KPNA3, ABI1, BCL2L13, TLE1, ESAM, PRKAG1, CD72, SYT12, LAMC3, CHMP1B, NECTIN2,
SLC7A9, MREG, NAIP, CBX3, ALDH1L1, AHNAK, STARD5, TTC1, SUCNR1, PML, H2BC14, DLX2, PIGK, DNAI7, DST, NUCB2, GRID1, WDR76, ZNF395, CLIP1, NABP1, DERL2, RBM28, ATG2B, GNA12,
CHD8, CD200R1, OSR1, GOLPH3, LOC112694756, KCNK15, IER2, RPL34, GSTP1, ABCA10, BSPRY, YWHAE, EHD4, PRDX2, DOCK6, MYL7, NUDCD1, TDP1, HNF4G, SIGLEC10, SRP68, ABCC12, RPS24, NUP188, SLC2A1,
PCDH1, NR5A2, TLK2, SP3, ADCK5, NHLRC2, USP42, AGRN, IL10RB, AKAP11, ZNF587, PALM2AKAP2, MYL6, NRIP2, NXN, NR1D1, CCDC3, AP3S2, INPP5J, SNRPN, CWC25, CIDEB, FOLH1, SMPDL3B, ADHFE1,
GRPEL1, LRP5, NAP1L4, BANP, PDLIM7, SMG5, MUC17, MSRB3, GBP7, TSSC4, NUB1, CD22, SLC22A4, SLC27A5, FOXA1, CCDC6, CRYAB, FMOD, RALY, ACO1, NXPE1, SLC2A3, MASP1, MAPKAPK2, HOMER2,
AKR1B10, CYP27B1, MGST2, PKP3, CCDC107, TMOD3, RBM25, RC3H1, RNASE4, SLC47A2, CRBN, ATM, CEACAM8, SACK1E, ATP5MC3, DENND2B, RARB, CDC73, PTS, MMP13, GUCA2B, SNRNP35, CALML3, GCFC2, LMBR1L,
LDAH, FAM111A, SEC13, NFIB, HLA-A, CALD1, KLRK1, CD1D, SPINK8, EPN3, FSTL5, LUC7L3, MORC2, H1-3, EFHB, RINL, STRN, TMBIM1, DCPS, PLSCR4, EARS2, MYORG, RAVER1, ABCG2, VPS53,
AQP6, PCCA, GFRA3, CHST5, WASF2, COPG1, FILIP1L, PPA2, ECHDC1, RELL1, TMEM216, SH3BP4, RFK, FIG4, NRIP1, TOP1, POC1B-GALNT4, MUTYH, PGLS, MOCS2, ACLY, DMTN, TTYH3, MSTO1, RNF113A,
TUBD1, KRTAP11-1, ARFGAP1, TACC2, TEF, PDZK1, CDC50A, ATP6V0A1, SEC31A, FUCA1, NLRC5, DENND2D, SLC30A9, DDAH2, RIBC2, RPS9, ATG4B, RALGAPB, OSBPL5, JADE2, ALMS1, AP2A1, PYCARD, LIPT1, TCF7,
JCHAIN, ATF7, LGALS3, ALDH1A3, TSPAN5, TMTC1, STING1, NONO, INTS12, TGIF2-RAB5IF, SEPTIN11, ZCCHC8, MCF2L2, FUS, DNAJC21, CCDC88B, ZNF326, SLC38A11, PSMB10, UBAP2L, COQ6, TCF25, CEP43, WBP1L, NANS
